# CUX1 (cut like homeobox 1)

Organism: Homo sapiens
Source: ChEA3 tissue library, fibroblast
Content: genes co-expressed with the factor in samples of this tissue

Co-expressed genes (300):
EP400, ZFAND3, PPARD, TRIM44, BCL9L, MGRN1, SEC16A, CCDC71, KMT2D, RFX1, RAPGEF1, PLEKHG2, HSPG2, CTIF, CDC42BPB, KIRREL1, PPP1R3D, MARK4, DVL3, FHIP2B, TMEM127, SH3BP4, SNRPEP7, HMGB1P46, COL4A2,
PACS1, AP2A1, ABL1, AC108059.2, TNS1, RAB11FIP3, GNL2P1, USP34, SKI, MLXIP, COL5A1, TNRC18, GPR107, SEPTIN10P1, RPS15AP38, RP11-23J9.6, ECEL1P2, RP11-377K22.2, NCOR2, TRAF3, PLXND1, WDTC1, RP11-536P16.2, HMGN2P23, WIZ,
ANKRD52, CLSTN1, RAI1, DCTN1, BTBD7, LMOD1, IQSEC1, MAP2K7, RERE, AC090286.2, MAP4, SYNPO, COX20P2, BGN, MEGF8, LRP1, COL1A1, SBNO2, EPAS1, UNC5B, ABCA2, KDM2A, ADCY6, ECE1, NFE2L1,
NPAS2, MEF2D, AC091304.1, CTD-2031P19.4, RPL41P5, BAHCC1, PKD1, CMIP, DLG4, AC000041.8, SLC38A10, ATN1, MECP2, PLXNB2, RUSC2, ZMIZ1, DLG5, RPSAP26, GTPBP2, POLR2A, KSR1, CIC, PLXNA3, MLLT1, ATRN,
GLIS2, SLC9A1, ARHGEF2, PIP5K1C, AGRN, MLLT6, BOLA1, FBLIM1, ULK1, SRRM2, SRCAP, LRP5, PCNX3, CNTNAP1, ANTXR1, MICAL2, ATP2A2, SYVN1, IDS, CREBBP, EFCAB14P1, TTYH3, SPOCK1, LOXL2, MRTFA,
MAN2B2, NDST1, CHPF, MAN2B1, IGF2R, MYADM, SPEG, TRRAP, ARHGEF17, ZNF618, ADAMTS2, EML3, WASF2, LAMC1, ZNF512B, NFKBIB, SIPA1L1, RAB5B, UBE2H, NLGN2, PRR12, MYH10, ARHGAP23, KDM6B, PLXNA1,
CTDSP1, ARHGEF11, OTUD5, CEP295NL, MRC2, NBPF9, STIM1, AFAP1, TEAD3, LENG8, SRC, TECPR2, NCKAP5L, SELENON, ARHGAP35, UBR4, GALNT2, SLC41A1, MAPKAPK2, HERC2P7, ADAMTS10, ATXN2L, TRIM8, ZNF865, THAP7,
NCK2, LTBP3, ATXN7L3, FKBP10, GSK3B, OR6K1P, PXDN, MEGF6, RAD21, EVC, AP2A2, MINK1, EPB41L2, RP11-283C24.2, KMT2B, CTDSP2, LAMB1, OSMR, DAB2IP, FOXP4, COL4A1, ZMIZ2, CHPF2, RGP1, CDC42EP1,
LAMB2, CEP170B, LRRC37A7P, LASP1, CPSF7, EP300, ZC3H7B, CACNA1C, DMPK, GNA12, CAMTA2, BMP1, PTPRM, ZNF469, PRRC2B, SIK3, ADM2, SNAPC4, GLIS3, FURIN, ABCC1, CSNK1D, RARA, MYL9, CALD1,
SLC25A23, LIMK1, MED12, ATXN1L, SUPT6H, NAV1, STC2, SMURF1, ALDH1L2, AC012493.1, MPRIP, TIMP2, NUMBL, PEAK1, SH3PXD2B, ZSWIM8, LRP10, IRAG1, EXT1, SYDE1, BRPF3, LAMA2, MYO9B, H6PD, TEAD1,
INPPL1, KRT7, SSC5D, ZSWIM4, EPN1, TPCN1, KDM4B, ZER1, ZZEF1, NFIC, CNOT12, FBRS, SRF, ACVR1B, SIRPA, ADGRA2, ANKH, MXRA7, ARL8A, CPD, SYCE1, TBC1D2B, RPTOR, PIK3R2, CUEDC1,
ZNF592, CHD3, KLHL29, WNK1, THBS2, MYO1C, RIC1, POFUT2, PPP1R18, APP, SNX33, ITGAV, P4HA3, DLGAP4, SLC6A9, PTPN21, MIDN, TLN1, RP11-321C24.4, DAG1, MARF1, PALM2AKAP2, LDB1, CCNY, ATF6B
